Oncorhynchus tshawytscha: curated Gene Ontology annotations
Source: UniProt-GOA
Evidence codes: IC inferred by curator; IDA direct assay; IMP mutant phenotype; ISS sequence or structural similarity

NLS-dependent protein nuclear import complex (cellular component, GO:0042564)
- A2TJV1 (SUEL-type lectin domain-containing protein): part of, ISS

cortical granule (cellular component, GO:0060473)
- A2TJV1: located in, ISS

cytoplasm (cellular component, GO:0005737)
- hsp70 (Heat shock 70 kDa protein): located in, ISS (part of liver)
- A2TJV1: located in, ISS

cytoskeleton (cellular component, GO:0005856)
- B8YM41 (Beta-actin): located in, ISS

dense body (cellular component, GO:0097433)
- B8YM41: located in, ISS

extracellular region (cellular component, GO:0005576)
- gnrh3 (Progonadoliberin-3): located in, ISS
- cgbb (Gonadotropin subunit beta-2): located in, IMP PMID:24233170
- igfbp2 (Insulin-like growth factor-binding protein 2): located in, IC PMID:12765649

female germ cell nucleus (cellular component, GO:0001674)
- A2TJV1: located in, ISS

focal adhesion (cellular component, GO:0005925)
- B8YM41: located in, ISS

nucleus (cellular component, GO:0005634)
- hsp70: located in, ISS (part of liver)
- Q98978 (POU domain protein): located in, ISS (part of pars intermedia of adenohypophysis)

plasma membrane (cellular component, GO:0005886)
- B8YM41: located in, ISS

respiratory chain complex I (cellular component, GO:0045271)
- MT-ND4L (NADH-ubiquinone oxidoreductase chain 4L): part of, ISS

androstenedione secretion (biological process, GO:0035941)
- cgbb: involved in, IMP PMID:24233170

calcium ion homeostasis (biological process, GO:0055074)
- gh (Somatotropin): involved in, ISS
- B2Z9Z3 (Growth hormone 1): involved in, ISS
- LOC112225899 (Uncharacterized protein): involved in, ISS

cell surface receptor signaling pathway via JAK-STAT (biological process, GO:0007259)
- prl1 (Prolactin-1): involved in, ISS
- prl2 (Prolactin-2): involved in, ISS

hyperosmotic salinity response (biological process, GO:0042538)
- gh: involved in, ISS
- B2Z9Z3: involved in, ISS
- LOC112225899: involved in, ISS

magnesium ion homeostasis (biological process, GO:0010960)
- gh: involved in, ISS
- B2Z9Z3: involved in, ISS
- LOC112225899: involved in, ISS

negative regulation of gene expression (biological process, GO:0010629)
- prl1: involved in, ISS
- prl2: involved in, ISS

negative regulation of testosterone secretion (biological process, GO:2000844)
- gh: involved in, IMP (occurs in Leydig cell; occurs in spermatogonium) PMID:1591351
- B2Z9Z3: involved in, IMP (occurs in Leydig cell; occurs in spermatogonium) PMID:1591351
- LOC112225899: involved in, IMP (occurs in Leydig cell; occurs in spermatogonium) PMID:1591351

positive regulation of gene expression (biological process, GO:0010628)
- prl1: involved in, ISS
- prl2: involved in, ISS

positive regulation of leukocyte proliferation (biological process, GO:0070665)
- prl1: involved in, ISS
- prl2: involved in, ISS

positive regulation of phagocytosis (biological process, GO:0050766)
- gh: involved in, ISS
- prl1: involved in, ISS
- prl2: involved in, ISS
- B2Z9Z3: involved in, ISS
- LOC112225899: involved in, ISS

positive regulation of reactive oxygen species biosynthetic process (biological process, GO:1903428)
- prl1: involved in, ISS
- prl2: involved in, ISS

positive regulation of respiratory burst (biological process, GO:0060267)
- prl1: involved in, ISS
- prl2: involved in, ISS

positive regulation of steroid hormone secretion (biological process, GO:2000833)
- gh: involved in, IMP (occurs in Leydig cell; occurs in spermatogonium) PMID:1591351
- B2Z9Z3: involved in, IMP (occurs in Leydig cell; occurs in spermatogonium) PMID:1591351
- LOC112225899: involved in, IMP (occurs in Leydig cell; occurs in spermatogonium) PMID:1591351

positive regulation of superoxide anion generation (biological process, GO:0032930)
- gh: involved in, ISS
- prl1: involved in, ISS
- prl2: involved in, ISS
- B2Z9Z3: involved in, ISS
- LOC112225899: involved in, ISS

progesterone secretion (biological process, GO:0042701)
- cgbb: involved in, IMP PMID:24233170

regulation of immunoglobulin production (biological process, GO:0002637)
- gh: involved in, ISS
- prl1: involved in, ISS
- prl2: involved in, ISS
- B2Z9Z3: involved in, ISS
- LOC112225899: involved in, ISS

sodium ion homeostasis (biological process, GO:0055078)
- gh: involved in, ISS
- B2Z9Z3: involved in, ISS
- LOC112225899: involved in, ISS

testosterone biosynthetic process (biological process, GO:0061370)
- cgbb: involved in, IMP PMID:6961480

testosterone secretion (biological process, GO:0035936)
- cgbb: involved in, IMP PMID:24233170

NADH dehydrogenase (ubiquinone) activity (molecular function, GO:0008137)
- MT-ND4L: enables, ISS

follicle-stimulating hormone activity (molecular function, GO:0016913)
- FSHbeta (Glycoprotein hormone subunit beta domain-containing protein): enables, IMP PMID:17951533

galactose binding (molecular function, GO:0005534)
- A2TJV1: enables, ISS

growth hormone receptor binding (molecular function, GO:0005131)
- gh: enables, IMP (occurs in testis; occurs in liver) PMID:1591351; enables, ISS
- B2Z9Z3: enables, IMP (occurs in testis; occurs in liver) PMID:1591351; enables, ISS
- LOC112225899: enables, IDA (occurs in liver) PMID:2026319; enables, IMP (occurs in testis; occurs in liver) PMID:1591351; enables, ISS

hormone activity (molecular function, GO:0005179)
- cgbb: enables, IMP PMID:17951533

insulin-like growth factor binding (molecular function, GO:0005520)
- igfbp2: enables, IDA PMID:12765649

melibiose binding (molecular function, GO:1903777)
- A2TJV1: enables, ISS

prolactin receptor binding (molecular function, GO:0005148)
- prl1: enables, ISS
- prl2: enables, ISS

protein homodimerization activity (molecular function, GO:0042803)
- A2TJV1: enables, ISS

rhamnose binding (molecular function, GO:0033296)
- A2TJV1: enables, ISS

superoxide-generating NADPH oxidase activator activity (molecular function, GO:0016176)
- prl1: enables, ISS
- prl2: enables, ISS
